# MAP kinase activity (GO:0004707)

Organism: Caenorhabditis elegans
Source: WormEnrichr library Coexpression Predicted GO Molecular Function 2018
Set type: genes predicted for the term from their co-expression with genes already linked to it

Genes (84):
plc-1, C38H2.2, camt-1, klp-4, rfip-1, atgp-1, tax-6, dop-5, unc-103, abts-3, fut-1, unc-14, slo-2, gar-2, H10E21.5, inx-1, F10E7.9, vhp-1, unc-9, aex-3, hecw-1, tom-1, lgc-39, gpa-7, soc-2,
dlk-1, cpna-5, ptl-1, ccb-1, pde-4, pde-1, bar-1, pitp-1, unc-36, sem-4, egl-19, kcc-2, ben-1, fbxl-1, tpa-1, kin-29, marc-5, arrd-17, F21D12.3, unc-49, ckk-1, mef-2, gar-3, hif-1, unc-43,
lin-18, ckr-2, gbb-1, cnb-1, gid-2, saeg-1, aat-5, unc-77, sad-1, pef-1, dop-2, shl-1, pept-3, twk-7, snt-4, unc-10, F54D1.6, cest-26, syd-1, unc-13, kin-2, gpcp-1, ncx-4, trk-1, nhr-3,
seb-3, mgl-3, unc-2, rab-3, pdfr-1, mgl-2, clip-1, Y92H12A.2, unc-18
